# rRNA import into mitochondrion

Organism: Sus scrofa
Source: Gene Ontology annotations
Aspect: biological process
Evidence codes: IBA biological aspect of ancestor; IEA electronic annotation

The process in which a rRNA, ribosomal ribonucleic acid, transported from the cytosol into the mitochondrial matrix.

Genes annotated directly (2):
- MRPL18 (mitochondrial ribosomal protein L18): involved in, IBA; IEA
- PNPT1 (polyribonucleotide nucleotidyltransferase 1): involved in, IEA

Identifier: GO:0035928
Parent terms: is a RNA import into mitochondrion; is a rRNA transport
